# magnesium ion transport

Organism: Homo sapiens
Source: Harmonizome dataset GO Biological Process Annotations 2025
Set type: biological process
Association: gene-biological process associations from curated gene annotations
Measurement: association by literature curation

The directed movement of magnesium (Mg) ions into, out of or within a cell, or between cells, by means of some agent such as a transporter or pore. (Gene Ontology, GO_0015693)

Genes (14):
NIPAL3, SLC41A1, NIPAL2, MMGT1, TUSC3, TRPM7, PLIN4, CNNM4, SLC41A2, NIPA1, NIPAL1, TRPM6, MAGT1, NIPAL4

Link: http://amigo.geneontology.org/amigo/term/GO:0015693
